Phenotype: chemical compound accumulation: increased (D-glucopyranose 1-phosphate)
Species: Saccharomyces cerevisiae S288C
Database: Saccharomyces Genome Database phenotype annotations
Parent terms: is a chemical compound accumulation: increased

Genes whose perturbation gives this phenotype (1):
- PGM2 (phosphoglucomutase PGM2): null, classical genetics PMID:10681519
